Transcription factor: en (engrailed)
Organism: Drosophila melanogaster
Source: TFLink, small-scale evidence

Targets (9):
- betaTub60D (beta-Tubulin at 60D): chromatin immunoprecipitation assay,fluorescence correlation spectroscopy [GTRD,REDfly]; PMID 31992709, 20965965, 27924024
- ci (cubitus interruptus): DNase I footprinting,chromatin immunoprecipitation assay,inferred by curator [GTRD,ORegAnno,REDfly]; PMID 20965965, 26578589, 27924024, 7600980
- Dll (Distal-less): chromatin immunoprecipitation assay,electrophoretic mobility shift assay [GTRD,REDfly]; PMID 20965965, 27924024, 15470419
- dpp (decapentaplegic): DNase I footprinting,chromatin immunoprecipitation assay,inferred by curator [GTRD,ORegAnno,REDfly]; PMID 7713429, 20965965, 26578589, 27924024
- en (engrailed): DNase I footprinting,chromatin immunoprecipitation assay,inferred by curator [GTRD,ORegAnno,REDfly]; PMID 2895896, 26578589, 20965965, 27924024, 2573829
- ftz (fushi tarazu): DNase I footprinting,inferred by curator [ORegAnno,REDfly]; PMID 20965965, 26578589, 3046753
- rpr (reaper): electrophoretic mobility shift assay [REDfly]; PMID 19282966, 20965965
- slp2 (sloppy paired 2): electrophoretic mobility shift assay [REDfly]; PMID 20965965, 22537495
- Ubx (Ultrabithorax): DNase I footprinting,chromatin immunoprecipitation assay,inferred by curator [GTRD,ORegAnno,REDfly]; PMID 26578589, 20965965, 27924024, 8404855, 8601485
